Set: VEGFR3
Species: Homo sapiens
Database: Harmonizome dataset Kinase Library Tyrosine Kinome Atlas
Set type: kinase
Association: substrate-kinase associations from high-thorughput and low-thoroughput phosphoproteomics data
Measurement: protein expression by mass spectrometry

Genes (100):
- MRPS27 (mitochondrial ribosomal protein S27)
- SEC14L2 (SEC14 like lipid binding 2)
- SEC14L3 (SEC14 like lipid binding 3)
- TLK1 (tousled like kinase 1)
- LRBA (LPS responsive beige-like anchor protein)
- LURAP1L (leucine rich adaptor protein 1 like)
- EIF1B (eukaryotic translation initiation factor 1B)
- EIF1 (eukaryotic translation initiation factor 1)
- SHROOM1 (shroom family member 1)
- NDUFS6 (NADH:ubiquinone oxidoreductase subunit S6)
- KCTD12 (potassium channel tetramerization domain containing 12)
- TLK2 (tousled like kinase 2)
- PPP2CA (protein phosphatase 2 catalytic subunit alpha)
- ALOX5 (arachidonate 5-lipoxygenase)
- TRPC6 (transient receptor potential cation channel subfamily C member 6)
- THRB (thyroid hormone receptor beta)
- EML4 (EMAP like 4)
- SYNCRIP (synaptotagmin binding cytoplasmic RNA interacting protein)
- CNOT9 (CCR4-NOT transcription complex subunit 9)
- FKBP5 (FKBP prolyl isomerase 5)
- PRUNE2 (prune homolog 2 with BCH domain)
- RCN2 (reticulocalbin 2)
- NIPSNAP1 (nipsnap homolog 1)
- TRIOBP (TRIO and F-actin binding protein)
- PTPRA (protein tyrosine phosphatase receptor type A)
- EIF3I (eukaryotic translation initiation factor 3 subunit I)
- ARHGEF40 (Rho guanine nucleotide exchange factor 40)
- ARHGAP30 (Rho GTPase activating protein 30)
- GTF2F2 (general transcription factor IIF subunit 2)
- LRRK1 (leucine rich repeat kinase 1)
- USP31 (ubiquitin specific peptidase 31)
- SLC12A5 (solute carrier family 12 member 5)
- COPS8 (COP9 signalosome subunit 8)
- TGOLN2 (trans-golgi network protein 2)
- PM20D2 (peptidase M20 domain containing 2)
- SH2D1B (SH2 domain containing 1B)
- PPP2R5E (protein phosphatase 2 regulatory subunit B'epsilon)
- MYL12B (myosin light chain 12B)
- JAK1 (Janus kinase 1)
- CHAF1B (chromatin assembly factor 1 subunit B)
- DENND1A (DENN domain containing 1A)
- MCC (MCC regulator of Wnt signaling pathway)
- PTPRE (protein tyrosine phosphatase receptor type E)
- TIGIT (T cell immunoreceptor with Ig and ITIM domains)
- PDCD5 (programmed cell death 5)
- KCNN1 (potassium calcium-activated channel subfamily N member 1)
- TFIP11 (tuftelin interacting protein 11)
- PSMB4 (proteasome 20S subunit beta 4)
- SLITRK6 (SLIT and NTRK like family member 6)
- RAC1 (Rac family small GTPase 1)
- ITGB2 (integrin subunit beta 2)
- SMG8 (SMG8 nonsense mediated mRNA decay factor)
- CBFB (core-binding factor subunit beta)
- ESYT2 (extended synaptotagmin 2)
- WWC1 (WW and C2 domain containing 1)
- CORO1C (coronin 1C)
- DLG3 (discs large MAGUK scaffold protein 3)
- AKAP9 (A-kinase anchoring protein 9)
- FCHO1 (FCH and mu domain containing endocytic adaptor 1)
- PTBP3 (polypyrimidine tract binding protein 3)
- MND1 (meiotic nuclear divisions 1)
- ATXN1 (ataxin 1)
- KTN1 (kinectin 1)
- SPART (spartin)
- N4BP3 (NEDD4 binding protein 3)
- CHRNB1 (cholinergic receptor nicotinic beta 1 subunit)
- CADM1 (cell adhesion molecule 1)
- WWP2 (WW domain containing E3 ubiquitin protein ligase 2)
- NOXA1 (NADPH oxidase activator 1)
- HYAL2 (hyaluronidase 2)
- TPRN (taperin)
- CHRM2 (cholinergic receptor muscarinic 2)
- MUC16 (mucin 16, cell surface associated)
- ITGA3 (integrin subunit alpha 3)
- FDFT1 (farnesyl-diphosphate farnesyltransferase 1)
- SH2B2 (SH2B adaptor protein 2)
- THADA (THADA armadillo repeat containing)
- IRS4 (insulin receptor substrate 4)
- INPP4B (inositol polyphosphate-4-phosphatase type II B)
- PLEKHG2 (pleckstrin homology and RhoGEF domain containing G2)
- DGAT1 (diacylglycerol O-acyltransferase 1)
- PJA2 (praja ring finger ubiquitin ligase 2)
- CLDN1 (claudin 1)
- NAALADL2 (N-acetylated alpha-linked acidic dipeptidase like 2)
- ARHGEF15 (Rho guanine nucleotide exchange factor 15)
- STARD13 (StAR related lipid transfer domain containing 13)
- IL7R (interleukin 7 receptor)
- GAB3 (GRB2 associated binding protein 3)
- FZD2 (frizzled class receptor 2)
- NDUFB10 (NADH:ubiquinone oxidoreductase subunit B10)
- TERB1 (telomere repeat binding bouquet formation protein 1)
- TLR5 (toll like receptor 5)
- DDIAS (DNA damage induced apoptosis suppressor)
- MAK (male germ cell associated kinase)
- PTPN7 (protein tyrosine phosphatase non-receptor type 7)
- NIBAN1 (niban apoptosis regulator 1)
- SNU13 (small nuclear ribonucleoprotein 13)
- TRPV4 (transient receptor potential cation channel subfamily V member 4)
- CEP170B (centrosomal protein 170B)
- C5orf15 (chromosome 5 open reading frame 15)
